Organism: Mus musculus
Source: CellMarker 2.0
Tissue: Spleen
Condition: normal

Marker genes (171):
- 2410015M20Rik_sr104: single-cell sequencing (PMID 24531970)
- 2810025M15Rik: single-cell sequencing (PMID 24531970)
- 4930503E24Rik: single-cell sequencing (PMID 24531970)
- Acp5: single-cell sequencing (PMID 24531970)
- Aif1 (allograft inflammatory factor 1): single-cell sequencing (PMID 24531970)
- AK010403: single-cell sequencing (PMID 24531970)
- AK171153: single-cell sequencing (PMID 24531970)
- Akr1a1 (aldo-keto reductase family 1, member A1): reported as Akr1a4; single-cell sequencing (PMID 24531970)
- Alas1: single-cell sequencing (PMID 24531970)
- Ankrd13a: single-cell sequencing (PMID 24531970)
- Ano6: single-cell sequencing (PMID 24531970)
- Antkmt: reported as Fam173a; single-cell sequencing (PMID 24531970)
- Aprt: single-cell sequencing (PMID 24531970)
- Arhgef2: single-cell sequencing (PMID 24531970)
- Arl6ip4: single-cell sequencing (PMID 24531970)
- Atox1: single-cell sequencing (PMID 24531970)
- Atp2a3: single-cell sequencing (PMID 24531970)
- Atp5f1c: single-cell sequencing (PMID 24531970)
- Atp5if1: single-cell sequencing (PMID 24531970)
- Atp5mf: single-cell sequencing (PMID 24531970)
- Avpi1: single-cell sequencing (PMID 24531970)
- Babam1: reported as 5430437P03Rik; single-cell sequencing (PMID 24531970)
- Bax (BCL2-associated X protein): single-cell sequencing (PMID 24531970)
- BC049805: single-cell sequencing (PMID 24531970)
- BC096391_BC025067_Snora24: single-cell sequencing (PMID 24531970)
- Bud23: reported as Wbscr22; single-cell sequencing (PMID 24531970)
- C1qa: single-cell sequencing (PMID 24531970)
- C1qc: single-cell sequencing (PMID 24531970)
- Capns1 (calpain, small subunit 1): single-cell sequencing (PMID 24531970)
- Cd37: single-cell sequencing (PMID 24531970)
- Cd68: single-cell sequencing (PMID 24531970)
- Cd74: single-cell sequencing (PMID 24531970)
- Cdc42ep3 (CDC42 effector protein 3): single-cell sequencing (PMID 24531970)
- Chchd3: single-cell sequencing (PMID 24531970)
- Ckb: single-cell sequencing (PMID 24531970)
- Coro1b: single-cell sequencing (PMID 24531970)
- Coro7: single-cell sequencing (PMID 24531970)
- Cox14: reported as 2310016M24Rik; single-cell sequencing (PMID 24531970)
- Creb3: single-cell sequencing (PMID 24531970)
- Cstb: single-cell sequencing (PMID 24531970)
- Dmac2: reported as Atp5sl; single-cell sequencing (PMID 24531970)
- Dnajb9: single-cell sequencing (PMID 24531970)
- Dok1: single-cell sequencing (PMID 24531970)
- Dst: reported as Bpag1; single-cell sequencing (PMID 24531970)
- Efcab14: reported as 4732418C07Rik; single-cell sequencing (PMID 24531970)
- Ehbp1l1 (EH domain binding protein 1-like 1): single-cell sequencing (PMID 24531970)
- Eif3f: single-cell sequencing (PMID 24531970)
- Eif4ebp1: single-cell sequencing (PMID 24531970)
- Elof1: single-cell sequencing (PMID 24531970)
- Exoc2: single-cell sequencing (PMID 24531970)
- F11r: single-cell sequencing (PMID 24531970)
- Fam32a: single-cell sequencing (PMID 24531970)
- Fdx1l_Raver1: single-cell sequencing (PMID 24531970)
- Ftl1: single-cell sequencing (PMID 24531970)
- Fxc1_Tim9b: single-cell sequencing (PMID 24531970)
- Gltp (glycolipid transfer protein): single-cell sequencing (PMID 24531970)
- Gm5617: single-cell sequencing (PMID 24531970)
- Gngt2: single-cell sequencing (PMID 24531970)
- Gpx4 (glutathione peroxidase 4): single-cell sequencing (PMID 24531970)
- Gusb: single-cell sequencing (PMID 24531970)
- H2-Aa: single-cell sequencing (PMID 24531970)
- H2-Ab1: single-cell sequencing (PMID 24531970)
- H2-Eb1: single-cell sequencing (PMID 24531970)
- Haao: single-cell sequencing (PMID 24531970)
- Haus8: single-cell sequencing (PMID 24531970)
- Hes1 (hes family bHLH transcription factor 1): single-cell sequencing (PMID 24531970)
- Hint1: single-cell sequencing (PMID 24531970)
- Hmgn1: single-cell sequencing (PMID 24531970)
- Hsd17b10: single-cell sequencing (PMID 24531970)
- Idh2: single-cell sequencing (PMID 24531970)
- Ifi30: single-cell sequencing (PMID 24531970)
- Il10rb: single-cell sequencing (PMID 24531970)
- Il12b: single-cell sequencing (PMID 24531970)
- Inpp4a: single-cell sequencing (PMID 24531970)
- Ip6k1: single-cell sequencing (PMID 24531970)
- Itgax: single-cell sequencing (PMID 24531970)
- Itm2b: single-cell sequencing (PMID 24531970)
- Khk: single-cell sequencing (PMID 24531970)
- Lamp1: single-cell sequencing (PMID 24531970)
- Lrp1: single-cell sequencing (PMID 24531970)
- Map1lc3b: single-cell sequencing (PMID 24531970)
- Mapk3: single-cell sequencing (PMID 24531970)
- Mcemp1: reported as 1810033B17Rik; single-cell sequencing (PMID 24531970)
- Mcm6: single-cell sequencing (PMID 24531970)
- Mdh2: single-cell sequencing (PMID 24531970)
- Me2: single-cell sequencing (PMID 24531970)
- Mif: single-cell sequencing (PMID 24531970)
- Mir682: single-cell sequencing (PMID 24531970)
- Mrpl34: single-cell sequencing (PMID 24531970)
- Ms4a7 (membrane-spanning 4-domains, subfamily A, member 7): single-cell sequencing (PMID 24531970)
- Ncor1: single-cell sequencing (PMID 24531970)
- Ndufa10: single-cell sequencing (PMID 24531970)
- Ndufa9: single-cell sequencing (PMID 24531970)
- Ndufb8: single-cell sequencing (PMID 24531970)
- Neurl3: single-cell sequencing (PMID 24531970)
- Nherf1: single-cell sequencing (PMID 24531970)
- Nt5c: single-cell sequencing (PMID 24531970)
- Nudt3: single-cell sequencing (PMID 24531970)
- P4hb: single-cell sequencing (PMID 24531970)
- Pagr1a: reported as 2900092E17Rik; single-cell sequencing (PMID 24531970)
- Parp1: single-cell sequencing (PMID 24531970)
- Pip5k1c: single-cell sequencing (PMID 24531970)
- Pisd: single-cell sequencing (PMID 24531970)
- Pkn1: single-cell sequencing (PMID 24531970)
- Pkp3: single-cell sequencing (PMID 24531970)
- Plaur: single-cell sequencing (PMID 24531970)
- Plod3: single-cell sequencing (PMID 24531970)
- Plxnb2: single-cell sequencing (PMID 24531970)
- Plxnd1: single-cell sequencing (PMID 24531970)
- Ppp1r12c: single-cell sequencing (PMID 24531970)
- Prkcb: single-cell sequencing (PMID 24531970)
- Prkcd: single-cell sequencing (PMID 24531970)
- Psen2: single-cell sequencing (PMID 24531970)
- Psmc4: single-cell sequencing (PMID 24531970)
- Ptcd2: single-cell sequencing (PMID 24531970)
- Pycr2: single-cell sequencing (PMID 24531970)
- Qdpr: single-cell sequencing (PMID 24531970)
- Rasa3: single-cell sequencing (PMID 24531970)
- Rbbp7: single-cell sequencing (PMID 24531970)
- Rbm25: single-cell sequencing (PMID 24531970)
- Rbm39: single-cell sequencing (PMID 24531970)
- Rcc2: single-cell sequencing (PMID 24531970)
- Rgs19: single-cell sequencing (PMID 24531970)
- Rinl: single-cell sequencing (PMID 24531970)
- Rogdi: single-cell sequencing (PMID 24531970)
- Rpl18: single-cell sequencing (PMID 24531970)
- Rplp0: single-cell sequencing (PMID 24531970)
- Rplp1: single-cell sequencing (PMID 24531970)
- Rps15: single-cell sequencing (PMID 24531970)
- Rps20: single-cell sequencing (PMID 24531970)
- Rps21: single-cell sequencing (PMID 24531970)
- Rps26: single-cell sequencing (PMID 24531970)
- Rps3 (ribosomal protein S3): single-cell sequencing (PMID 24531970)
- Rps5: single-cell sequencing (PMID 24531970)
- Rps6: single-cell sequencing (PMID 24531970)
- Rsrp1: reported as D4Wsu53e; single-cell sequencing (PMID 24531970)
- Rxra: single-cell sequencing (PMID 24531970)
- Sae1: single-cell sequencing (PMID 24531970)
- Scamp4: single-cell sequencing (PMID 24531970)
- Senp6: single-cell sequencing (PMID 24531970)
- Sh3bp1: single-cell sequencing (PMID 24531970)
- Slc29a3: single-cell sequencing (PMID 24531970)
- Slc43a2: single-cell sequencing (PMID 24531970)
- Slc44a2: single-cell sequencing (PMID 24531970)
- Slc66a2: reported as Pqlc1; single-cell sequencing (PMID 24531970)
- Slc8b1: reported as Slc24a6; single-cell sequencing (PMID 24531970)
- Snord15a: single-cell sequencing (PMID 24531970)
- Snord38a: single-cell sequencing (PMID 24531970)
- Snrpd3: single-cell sequencing (PMID 24531970)
- Snrpf (small nuclear ribonucleoprotein polypeptide F): single-cell sequencing (PMID 24531970)
- Sod1: single-cell sequencing (PMID 24531970)
- Spns3 (SPNS lysolipid transporter 3, sphingosine-1-phosphate (putative)): single-cell sequencing (PMID 24531970)
- Srebf1: single-cell sequencing (PMID 24531970)
- Srp14: single-cell sequencing (PMID 24531970)
- Ssrp1: single-cell sequencing (PMID 24531970)
- Syf2: single-cell sequencing (PMID 24531970)
- Tfeb: reported as Tcfeb; single-cell sequencing (PMID 24531970)
- Tmem176a: single-cell sequencing (PMID 24531970)
- Tmem176b: single-cell sequencing (PMID 24531970)
- Tpgs1: reported as Gm16517; single-cell sequencing (PMID 24531970)
- Trp53_p53: single-cell sequencing (PMID 24531970)
- Tspan14: single-cell sequencing (PMID 24531970)
- Ube2j1: single-cell sequencing (PMID 24531970)
- Uqcc3: reported as AI462493; single-cell sequencing (PMID 24531970)
- Usp48: single-cell sequencing (PMID 24531970)
- Vac14: single-cell sequencing (PMID 24531970)
- Wdr89: single-cell sequencing (PMID 24531970)
- Ywhah: single-cell sequencing (PMID 24531970)
- Zbtb7a: single-cell sequencing (PMID 24531970)
- Zcchc24: single-cell sequencing (PMID 24531970)
- Zeb2: single-cell sequencing (PMID 24531970)

Cell type: Plasmacytoid dendritic cell, Spleen
Cell Ontology: CL:0000784
Papers: Massively parallel single-cell RNA-seq for marker-free decomposition of tissues into cell types. Science (New York, N.Y.) 2014 (PMID 24531970)
